Balaenoptera bonaerensis: curated Gene Ontology annotations
Source: UniProt-GOA
Evidence codes: ISS sequence or structural similarity

NADH dehydrogenase (ubiquinone) activity (molecular function, GO:0008137)
- MT-ND4L (NADH-ubiquinone oxidoreductase chain 4L): enables, ISS

cytoplasm (cellular component, GO:0005737)
- SRY (Sex-determining region Y protein): located in, ISS

mitochondrial inner membrane (cellular component, GO:0005743)
- MT-CYB (Cytochrome b): located in, ISS
- MT-ND4L: located in, ISS

nuclear speck (cellular component, GO:0016607)
- SRY: located in, ISS

nucleus (cellular component, GO:0005634)
- SRY: located in, ISS

respiratory chain complex I (cellular component, GO:0045271)
- MT-ND4L: part of, ISS
